Organism: Schizosaccharomyces pombe
Source: PomBase single-locus phenotype annotations

Genes whose perturbation gives this phenotype (1):
- rdp1 (RNA-directed RNA polymerase (RDRC) Rdp1): rdp1delta (deletion, transcript expression level) PMID:20062003

Phenotype: secondary siRNA absent from cell
A cell phenotype observed in the vegetative growth phase of the life cycle in which the amount of secondary siRNA measured in a cell is too low to detect. Secondary siRNAs are sequences homologous to regions 5' and 3' to the initial siRNA, and their production amplifies the primary siRNA signal.
Identifier: FYPO:0007010
Synonyms: secondary siRNA absent from cell during vegetative growth; secondary small interfering RNA absent from cell
Parent terms: is a siRNA absent from cell
